Gene list: hodgkin's lymphoma
Species: Homo sapiens
Database: Harmonizome dataset DISEASES Experimental Gene-Disease Association Evidence Scores
Description: A lymphoma that is marked by the presence of a type of cell called the Reed-Sternberg cell. (Human Disease Ontology, DOID_8567)
Set type: disease
Association: gene-disease associations by integrating evidence from experimental studies
Measurement: genetic association by data aggregation from genome-wide association and other genetic association studies

Genes (8):
- HLA-DRB1 (major histocompatibility complex, class II, DR beta 1)
- PRRT1 (proline rich transmembrane protein 1)
- MICB (MHC class I polypeptide-related sequence B)
- IL13 (interleukin 13)
- PAPOLG (poly(A) polymerase gamma)
- GATA3 (GATA binding protein 3)
- CAST (calpastatin)
- ERAP1 (endoplasmic reticulum aminopeptidase 1)
